DMRT1 (doublesex and mab-3 related transcription factor 1)
Homo sapiens, ChEA3, Enrichr query co-occurrence library

Content: the 300 genes that most often appear with the factor in gene lists submitted for enrichment analysis

Co-occurring genes (296):
KLF4 CACNA1A GATA3 WT1 AURKB SLC6A2 SOX2 TINAGL1 NR5A2 SOX9 DMRT3 LPAR1 GATA4 TBX3 NCOA3 NR5A1 SALL1 EGR1 FOS CELSR1 NR0B1 FOXA2 PPARG BHLHE40 GBX2
ELAVL2 EOMES PTP4A3 PRDM14 PITX2 VSIG2 OTX2 MYB ATF3 ESR1 CADPS2 MECOM DLEC1 HOOK2 NR2F2 SOX17 ESRRB RUNX1 HOOK1 CXXC1 LRIG1 POU4F1 DMRT2 LHX2 SOX11
PXDN TFAP2C KIT SGK1 PRDM1 CHD6 LGALS12 PAX6 LEF1 ZIC1 NANOG PLPPR3 EN1 MYCN ZFP42 MEIS1 EGR2 LOXL2 GATA6 TBXT EN2 TRPM2 PAX3 EBF1 SIM2
INHBB FOXD3 TAC1 LGALSL FOXA1 LHFPL3 LIN28A CYP26A1 MSC ALX4 MYC ETV4 GLDC SALL4 NPTX2 EGR3 PAX7 FOXG1 GLI2 HHAT ASIC2 PAX9 ETV5 MRTFA NFIA
ANK1 OSER1 NPPC DDIT4 CDKN1A NR4A2 MMP25 FOXQ1 EFNA2 NFIB TBX5 MSX2 JARID2 JUN KLF2 IRX4 POU5F1 CXCL10 POU4F2 PCDHB16 TGIF1 NR3C1 TEAD4 FST DPP6
ZIC3 FOXP1 TRH CXCR4 DLK1 HOXD11 PAX5 BCL11A EBF2 IGFBP2 HOXD10 CDKN2A TBX4 HOXC13 DAZL ALPL CDX2 DUSP6 IGFBP3 LHX5 SH3GL2 HOXB13 EPAS1 ONECUT2 MOCOS
S100G OLIG2 SALL3 CSMD1 SFRP1 CCN2 KIF26B STAT4 TBX15 PRDM16 LHX1 CPNE1 HORMAD1 DHX8 RFX4 TFCP2L1 SLC15A1 MYBL2 RYR2 RBFOX1 HOXD13 BARX1 PITX1 CYP1B1 DUSP5
EMX2 CPA4 BNC2 KLF5 KANK1 MMP9 TWIST1 FOXC2 FOXC1 GADD45G TAFA5 UTF1 BMP2 PTGS2 LAMC2 BMP7 MELTF PCDH8 TFAP2A MAFB LAMA1 EPHA2 ADH7 IGSF21 NRN1
KIAA1217 PCDH7 C1QTNF1 BCL11B ID4 PROX1 PDGFRA DLX5 MAF CACNA1E COL5A1 CCN1 HSPB1 UNCX SP8 F2RL1 KCNMA1 SMOC2 PAX1 SFRP2 DSP TENM4 COL18A1 DDX4 LMO2
SLC27A2 LHX8 GATA2 FEZF2 DUSP29 NEUROD1 HECA FGF4 HNF1B ISL1 DDR2 SGK3 FZD9 EGFR MLF2 FOSB SOCS2 NTRK2 SMIM29 PAX2 LRP2 POU3F2 OLIG3 SIM1 TNS3
UPP1 OTX1 FOSL1 MAEL PHOX2B FGFR2 ADM ADRA2A TFAP2B JUNB PRRX1 CYP26B1 DLGAP2 COL4A2 DPYSL2 HAND1 ZFPM2 OSR2 KRT7 HEY1 CHEK2 COL4A1 ZFHX3 IRX3 GSC
GRHL2 CDH2 GFRA1 MME DUSP4 IRF8 PGR TET1 COL1A1 KRT8 HOXC8 VAX1 LMX1B GRIK3 DMRTA2 TAL1 COL2A1 LHX9 COL11A1 TCEA3 FLI1
